GO term: plasma membrane (part 1 of 2)
Species: Caenorhabditis elegans
Database: Gene Ontology annotations
Description: The membrane surrounding a cell that separates the cell from its external environment. It consists of a phospholipid bilayer and associated proteins.
Identifier: GO:0005886
Synonyms: cell membrane; cellular membrane; cytoplasmic membrane; plasmalemma
Parent terms: is a membrane; part of cell periphery
Child terms with annotated genes: phagocytic cup (8); external side of plasma membrane (25); cytoplasmic side of plasma membrane (60); lateral plasma membrane (11); extrinsic component of plasma membrane (34); leading edge membrane (23); growth cone membrane (2); sarcolemma (9); cell body membrane (17); plasma membrane region (461); plasma membrane protein complex (144)
Aspect: cellular component
Evidence codes: EXP inferred from experiment; HDA high-throughput direct assay; IBA biological aspect of ancestor; IC inferred by curator; IDA direct assay; IEA electronic annotation; IMP mutant phenotype; ISS sequence or structural similarity; NAS non-traceable author statement; TAS traceable author statement

Genes annotated directly (303):
- aex-4: colocalizes with, IDA PMID:18852466 | located in, IEA
- des-2: is active in, IBA | located in, IDA PMID:20448153; IEA
- egl-19: located in, IDA PMID:20019812
- mab-7: located in, EXP PMID:17959165; IEA
- syg-2: is active in, IBA | located in, IEA; ISS PMID:15035988
- mig-21 (Abnormal cell migration protein 21): located in, ISS PMID:22074987
- mig-5: located in, EXP PMID:17196955; IEA
- syx-3: is active in, IBA | located in, IDA PMID:19028454; IEA; ISS PMID:10421575
- vab-1: is active in, IBA | located in, EXP PMID:12533508; IDA PMID:16267094; IDA PMID:19853560; IEA
- vha-20: is active in, IDA (part of excretory cell) PMID:26667573
- pak-1: located in, IDA PMID:8824291; IDA PMID:9535804; IEA
- aex-2 (G-protein coupled receptor aex-2): located in, EXP PMID:23583549; IEA
- hrg-4 (Heme transporter hrg-4): is active in, IBA | located in, IDA PMID:18418376; IEA
- ocr-2: is active in, IBA | located in, IDA PMID:15673683; IEA
- stn-2: located in, IDA PMID:18791240
- frpr-18: located in, IMP PMID:24533288; IEA
- svh-2: is active in, IBA | located in, IEA; ISS PMID:22388962
- rho-1 (Ras-like GTP-binding protein rhoA): is active in, IBA | located in, EXP PMID:7798239; IEA
- hmit-1.2 (Proton myo-inositol cotransporter hmit-1.2): located in, EXP PMID:21679696; IEA
- lec-2: located in, HDA (part of body wall muscle cell) PMID:21611156
- daf-18 (Phosphatidylinositol 3,4,5-trisphosphate 3-phosphatase and dual-specificity protein phosphatase daf-18): is active in, IBA | located in, IDA PMID:19853560; EXP PMID:22916028; IEA
- ilcr-1: is active in, IBA | located in, IDA PMID:28099418; IEA
- acc-2: is active in, IBA | located in, EXP PMID:15579462; IEA
- tra-2: is active in, IBA | located in, IDA PMID:10783162
- ddr-2: is active in, IBA | located in, IDA PMID:27984580; IEA
- atgp-2: located in, IDA PMID:14668347
- otpl-4 (OToPetrin-Like): is active in, IBA; ISS PMID:29371428 | located in, IEA
- sup-9: is active in, IBA | located in, IDA PMID:14534247; NAS PMID:14534247
- unc-71: located in, EXP PMID:12783787; IEA
- unc-112: located in, IDA PMID:10893272; IEA
- lin-12: is active in, IBA | located in, IDA PMID:24512688; IDA PMID:9671583
- dkf-1 (Serine/threonine-protein kinase dkf-1): located in, IDA PMID:16613842
- pezo-1: is active in, IBA | located in, IDA PMID:32490809; IEA
- rpn-2: located in, IDA PMID:18502617
- unc-8: is active in, IBA | located in, IC PMID:9010209
- fld-1: is active in, IBA | located in, IDA PMID:30509349; IEA
- pan-1: located in, IDA (part of intestinal cell) PMID:22342905
- F14B6.2: located in, HDA (part of body wall muscle cell) PMID:21611156
- fdgt-1: located in, EXP PMID:23826391; EXP PMID:24024580; IEA
- imp-1: located in, ISS PMID:15533247
- dma-1: is active in, IBA | located in, IDA (part of PVD) PMID:22138642
- tsp-15: located in, IDA PMID:23028364; IEA
- ced-1: is active in, IBA | located in, IDA PMID:11163239; IDA PMID:20133524; EXP PMID:35929733; IEA
- wts-1: located in, IDA PMID:19605499
- eat-2: is active in, IBA | located in, IDA PMID:15020415; IEA
- tat-5: is active in, IBA | located in, IDA PMID:22100064; IEA
- cgt-3: located in, IDA PMID:21325339
- eat-16: is active in, IBA | located in, IDA PMID:19923320
- clr-1: located in, IDA PMID:9585503; IEA
- ina-1: located in, IDA PMID:20226672
- egg-1: is active in, IBA | located in, IDA (part of oocyte) PMID:16360684; IDA PMID:20971008; IEA
- pkc-3: located in, IDA PMID:9422779
- acr-23: is active in, IBA | located in, EXP PMID:23950710; EXP PMID:24212673; IEA
- unc-95 (LIM domain-containing protein unc-95): located in, EXP PMID:15210732; EXP PMID:20385102; IEA
- cdc-42: is active in, IBA | located in, IDA PMID:24632947; EXP PMID:27506200; IDA PMID:8824291; IEA
- ced-12: is active in, IBA | located in, IDA PMID:11595183
- unc-18: is active in, IBA | located in, EXP PMID:21423527; IEA
- mrp-1: is active in, IBA | located in, IDA PMID:15983401; IEA
- unc-63: is active in, IBA | located in, IDA PMID:20966081; ISS; IEA
- sma-10: is active in, IBA | located in, IDA PMID:20502686; IEA
- drag-1: is active in, IBA | located in, IMP PMID:20534671; IEA
- eak-6: located in, IDA (part of XXXL; part of XXXR) PMID:16839187; IEA
- eat-6: is active in, IBA | located in, IEA; ISS PMID:8613772
- lip-1: located in, IDA PMID:12169634; EXP PMID:16319922; IEA
- chat-1: is active in, IBA | located in, EXP PMID:21170358; IEA
- bam-2: is active in, IBA | located in, IDA PMID:14551437; IEA
- hmit-1.3: located in, EXP PMID:21679696; IEA
- dhs-21: located in, IDA PMID:21477590; IEA
- unc-45: located in, IDA PMID:15454571
- mec-10: is active in, IBA | located in, EXP PMID:11875573; IEA
- vang-1: is active in, IBA | located in, IDA PMID:20004187; IEA
- ent-2: is active in, IBA | located in, IDA PMID:15371014
- mod-1: is active in, IDA PMID:15878844; IBA | located in, EXP PMID:12783521; IEA; ISS PMID:11100728
- asic-2: is active in, ISS; IBA | located in, ISS; IEA
- lag-2: located in, IDA PMID:7607081; IEA
- phg-1: located in, IDA PMID:11955608; IEA
- adm-2: located in, EXP PMID:35639786; IEA
- par-6: located in, EXP PMID:9834192; IEA
- lin-18: is active in, IBA | located in, IDA PMID:15369677; IDA PMID:24975394; IEA
- abl-1: is active in, IBA | located in, EXP PMID:27780040; IEA
- mig-14: located in, EXP PMID:18160346; IDA PMID:18160347; IEA
- mom-5: is active in, IBA | located in, EXP PMID:15620652; EXP PMID:24401370; IEA; ISS PMID:9288750
- paqr-2: is active in, IBA | located in, IDA PMID:21712952
- F29B9.8: located in, HDA (part of body wall muscle cell) PMID:21611156
- ctn-1: located in, IDA (part of body wall muscle cell) PMID:22577143
- lgc-34: is active in, IBA | located in, HDA (part of body wall muscle cell) PMID:21611156; IEA
- ric-4: is active in, IBA | located in, IDA PMID:14529613
- R07E5.7: located in, HDA (part of body wall muscle cell) PMID:21611156
- flr-4: located in, IDA PMID:15647385; IDA PMID:21518154
- wee-1.3: located in, IDA PMID:25298536
- lec-3 (32 kDa beta-galactoside-binding lectin lec-3;Galectin;gaLECtin): located in, HDA (part of body wall muscle cell) PMID:21611156
- rme-2: is active in, IBA | located in, IDA PMID:10588660; IDA PMID:15895077; IDA PMID:17234175; IDA (part of oocyte) PMID:19798448
- pef-1: located in, EXP PMID:11312268; IEA
- sup-17: is active in, IBA | located in, IDA PMID:28068334; IEA
- psr-1: located in, IDA (part of engulfing cell) PMID:25564762
- deb-1: is active in, IBA | located in, EXP PMID:20385102; IDA PMID:28978740; IEA
- cdh-3 (Cadherin-3): is active in, IBA | located in, EXP PMID:15960981; IDA PMID:9012534; IEA
- W06A7.2: located in, HDA (part of body wall muscle cell) PMID:21611156
- ten-1: is active in, IBA | located in, IDA PMID:15936327; IEA
- sup-10: located in, IDA PMID:14534247; NAS PMID:14534247
- efa-6 (Exchange factor for Arf-6): located in, IDA PMID:26339988; IEA
- rig-3: is active in, IBA | located in, EXP PMID:21745641; IEA
- csnk-1: is active in, IBA | located in, IDA (existence overlaps meiotic cell cycle; existence overlaps WBls:0000004) PMID:18694560
- otpl-7 (Otopetrin-2): is active in, IBA; ISS PMID:29371428 | located in, IEA
- aat-1: is active in, IBA | located in, IDA PMID:14668347; IEA
- acy-3: is active in, IBA | located in, ISS PMID:16624912
- yop-1: located in, HDA (part of body wall muscle cell) PMID:21611156
- swt-1: located in, IDA PMID:21107422; IEA
- srb-16: located in, EXP PMID:28662030; IEA
- ced-2: located in, NAS PMID:10707082
- chc-1: located in, IDA PMID:15895077
- orai-1: located in, IDA PMID:17218360
- rnf-5: located in, EXP PMID:15210732; IEA
- wrt-8: located in, NAS PMID:8689684; IEA
- ooc-5: located in, IDA PMID:11714689
- nlg-1: is active in, IBA | located in, HDA (part of body wall muscle cell) PMID:21611156; IEA
- mtm-9: located in, IDA PMID:14565969
- mtm-6: located in, IDA PMID:14565969
- sax-3 (Protein sax-3): is active in, IBA | located in, IDA PMID:17237778; IEA
- mua-3: located in, EXP PMID:11470828; IEA
- ehbp-1: is active in, IBA | located in, HDA (part of body wall muscle cell) PMID:21611156
- unc-17: located in, NAS PMID:8342028
- toca-1: is active in, IBA | located in, IDA (part of oocyte) PMID:19798448; IEA
- dmsr-1: is active in, IBA | located in, EXP PMID:28094002; IEA
- csk-1 (Serine-threonine/tyrosine-protein kinase catalytic domain-containing protein;Tyrosine-protein kinase csk-1): is active in, IBA | located in, IDA PMID:19210548
- eff-1: located in, IDA PMID:17011487
- vha-8: located in, IDA PMID:12853134
- trpa-1: located in, EXP PMID:17450139; IEA
- rab-8: is active in, IBA | located in, HDA (part of body wall muscle cell) PMID:21611156
- tmem-24: located in, HDA (part of body wall muscle cell) PMID:21611156
- col-99: located in, IDA PMID:26667623; IDA PMID:29550247
- spe-8: is active in, IBA | located in, IDA PMID:25022984; IEA
- toca-2: is active in, IBA | located in, IDA (part of oocyte) PMID:19798448; IEA
- ilcr-2 (Interleukin cytokine receptor-related protein 2): is active in, IBA | located in, IDA PMID:28099418; IEA
- unc-36: located in, IDA PMID:19718034
- ral-1 (small monomeric GTPase): is active in, IBA | located in, IEA; ISS PMID:21238927
- unc-40: is active in, IBA | located in, IDA PMID:19098902; IDA PMID:19211675; IDA PMID:8861903; TAS; 1 more
- dat-1 (Sodium-dependent dopamine transporter): is active in, IBA | located in, EXP PMID:9765501; IEA
- otpl-5: is active in, IBA; ISS PMID:29371428 | located in, IEA
- unc-64: is active in, IBA | located in, EXP PMID:12973353; IEA
- daf-6: is active in, IBA | located in, IDA PMID:15935778; IEA
- tsp-17: is active in, IBA | located in, IDA PMID:25474638; IEA
- R09B5.11: located in, EXP PMID:23826391; IEA
- glp-1: located in, IDA PMID:15911573; IDA (part of germ cell) PMID:7607080; EXP PMID:7607081; IDA PMID:9015263; 2 more
- gem-1 (MFS domain-containing protein): is active in, IBA | located in, IDA PMID:19087963
- cwn-1: located in, EXP PMID:22022276; IEA
- stim-1: is active in, IBA | located in, IDA PMID:16966474
- pdfr-1: is active in, IMP PMID:18390545; IBA | located in, IEA
- mod-5: is active in, IBA | located in, IC PMID:11487610
- fer-1: located in, IDA PMID:16735442; IEA
- sem-5: is active in, IBA | located in, EXP PMID:27780040; IEA
- nra-1: is active in, IBA | located in, IDA PMID:15990870; IEA
- spe-9: located in, ISS PMID:9546393
- tsp-12: is active in, IBA | located in, IDA PMID:28068334; IEA
- rab-35: is active in, IBA | located in, IDA PMID:18354496; IEA
- wrt-1: located in, NAS PMID:8689684; IEA
- egg-2: is active in, IBA | located in, IDA PMID:16360684; IDA PMID:20971008; IEA
- num-1: located in, IDA PMID:11134024
- C05G5.1: located in, HDA (part of body wall muscle cell) PMID:21611156
- Y9C2UA.1: located in, HDA (part of body wall muscle cell) PMID:21611156
- cyk-4: located in, IDA PMID:26252513
- gon-2 (LSDAT_euk domain-containing protein;Transient receptor potential channel): is active in, IBA | located in, ISS PMID:11290424
- otpl-2: is active in, IBA; ISS PMID:29371428 | located in, IEA
- otub-1: located in, HDA (part of body wall muscle cell) PMID:21611156
- mes-1: located in, IDA PMID:11003841; EXP PMID:12110172; IEA
- chs-1: located in, IDA PMID:17869112; IDA PMID:20971008; IDA PMID:22908315; IEA
- aph-2: is active in, IBA | located in, IDA PMID:10804188
- cdf-1: located in, IDA PMID:12015965
- mig-13: located in, IDA PMID:10412978; EXP PMID:23784779; EXP PMID:27780040; IEA
- glr-1: is active in, IBA | located in, EXP PMID:17671168; IDA (part of dendrite; part of ventral cord neuron) PMID:22252129; IEA
- lin-3: located in, IDA (part of oocyte) PMID:16854972
- pry-1: is active in, IBA | located in, EXP PMID:12023307; EXP PMID:16077004; IEA
- epn-1: is active in, IBA | located in, IDA PMID:23861060
- mps-1: located in, IDA PMID:12533541
- tmc-1: is active in, IBA | located in, IDA PMID:23364694; IEA
- unc-5: is active in, IBA | located in, IC PMID:1384987; ISS; IEA
- snf-3: is active in, IBA | located in, EXP PMID:24212673; IEA
- ptc-1: is active in, IBA | located in, IDA PMID:10921907; IEA
- sol-1: is active in, IBA | located in, IDA PMID:14749834
- ced-7: located in, IDA PMID:9635425
- unc-115: located in, IDA PMID:24553288
- aqp-4: is active in, IBA | located in, IDA PMID:11118622
- ram-5: located in, IDA PMID:10899109; IEA
- K04G2.9: is active in, IBA | located in, HDA (part of body wall muscle cell) PMID:21611156
- ykt-6: located in, IEA; ISS PMID:9211930
- pat-3 (Integrin beta pat-3): located in, EXP PMID:9247263; IEA
- eak-4: located in, IDA (part of XXXL; part of XXXR) PMID:16839187; IEA
- glb-10 (Globin domain-containing protein): located in, HDA (part of body wall muscle cell) PMID:21611156
- str-3: is active in, IBA | located in, ISS PMID:9590179
- ent-1: is active in, IBA | located in, IDA PMID:15371014
- lnkn-1: is active in, IBA | located in, HDA (part of body wall muscle cell) PMID:21611156
- eak-7: located in, IDA PMID:20620993
- F42C5.9: located in, HDA (part of body wall muscle cell) PMID:21611156
- asic-1: is active in, ISS; IBA | located in, ISS; IEA
- cha-1: located in, IDA PMID:18041778
- hmit-1.1: located in, EXP PMID:21679696; IEA
- mnr-1: located in, IDA PMID:24120132; IEA
- catp-6: located in, IDA PMID:24130856; IEA
- rme-6: located in, IDA PMID:15895077
- pkd-2: located in, IDA PMID:11553327; IEA
- zmp-1: located in, EXP PMID:15960981; IEA
- pinn-4: located in, HDA (part of body wall muscle cell) PMID:21611156
- lat-1: is active in, IBA | located in, IDA PMID:19853563; IDA PMID:22938866; IEA
- lon-1 (Protein lon-1;SCP domain-containing protein): located in, IDA (part of hypodermal cell; part of intestinal cell) PMID:11867534
- frm-1: is active in, IBA | located in, IDA PMID:21448586
- spe-41: is active in, IBA | located in, IDA PMID:12914694
- hmr-1: is active in, IBA | located in, EXP PMID:12847081; EXP PMID:25938815; IDA (part of P0) PMID:27989674; EXP PMID:9531567; 1 more
- tat-1: is active in, IBA | located in, IDA PMID:18436785; IEA
- scrm-1: is active in, IBA | located in, IDA PMID:17401362
- nab-1 (Neurabin-1): located in, IDA PMID:17151015
- Y15E3A.4: located in, HDA (part of body wall muscle cell) PMID:21611156
- acy-1: is active in, IBA | located in, IC PMID:9526004
- shc-1: located in, EXP PMID:18832074; IEA
- clc-2: is active in, IBA | located in, IDA PMID:12814550
- acy-4: is active in, IBA | located in, IEA; ISS PMID:16624912
- cam-1 (Tyrosine-protein kinase receptor cam-1): is active in, IBA | located in, IDA PMID:10476968; EXP PMID:10556063; EXP PMID:15944127; IDA PMID:17942487; 1 more
- sup-1: located in, IDA (part of body wall muscle cell) PMID:23051648; IEA
- dyb-1: is active in, IBA | located in, IDA (part of body wall muscle cell) PMID:22577143
- atg-16.2: located in, EXP PMID:24185444; IEA
- cav-1: is active in, IBA | located in, IDA PMID:16672374; IEA
- apx-1: located in, EXP PMID:8674418; IEA
- rac-2: is active in, IBA | located in, IDA PMID:12506000; IEA
- crml-1: is active in, IBA | located in, HDA (part of body wall muscle cell) PMID:21611156
- gar-3: is active in, IBA | located in, IDA PMID:17287516; IEA
- lin-10: is active in, IBA | located in, IDA PMID:10359617
- lev-1 (Acetylcholine receptor subunit beta-type lev-1): is active in, IBA | located in, EXP PMID:15990870; IEA
- snf-5: is active in, IBA | located in, EXP PMID:23580723; IEA
- ced-10: is active in, IBA | located in, IDA PMID:11714673; IDA PMID:24625979; IDA PMID:8824291; IEA
- sdf-9: located in, IDA (part of XXXL; part of XXXR) PMID:16839187; IEA
- chup-1: is active in, IBA | located in, IDA PMID:22479487; IEA
- dkf-2: located in, IDA PMID:19671928
- mca-3: is active in, IBA | located in, IDA PMID:17343680; IEA
- atgp-1: located in, IDA PMID:14668347
- inx-19: is active in, IBA | located in, IDA PMID:17512411; IEA
- acc-1: is active in, IBA | located in, EXP PMID:15579462; IEA
- unc-38: is active in, IBA | located in, EXP PMID:15990870; IEA
- C05D9.3: located in, HDA (part of body wall muscle cell) PMID:21611156
- aff-1: located in, IDA PMID:17488621; IEA
- egl-8: located in, IDA PMID:22446320
- ppk-1: is active in, IBA | located in, IDA PMID:18037397; IDA (part of P0) PMID:18694560
- sorb-1 (SH3 domain-containing protein;Sorbin and SH3 domain-containing protein 1 homolog): is active in, IBA | located in, IDA PMID:28978740; IEA
- clhm-1: is active in, IBA | located in, IDA (part of body wall muscle cell; part of sensory neuron) PMID:23884934; IEA
- glc-2: is active in, IBA | located in, IDA PMID:7935817; IEA
- cnt-1: is active in, IBA | located in, EXP PMID:25383666; IEA
- snb-1: is active in, IBA | located in, EXP PMID:10476681; EXP PMID:15254012; IDA PMID:16844789; IDA PMID:20573983; 1 more
- abts-1: is active in, IBA | located in, IC PMID:15814591; IEA
- syg-1: is active in, IBA | located in, IEA; ISS PMID:12628183
- otpl-8: is active in, IBA; ISS PMID:29371428 | located in, IEA
- otpl-1: is active in, IBA; ISS PMID:29371428 | located in, IEA
- ser-3 (G-protein coupled receptors family 1 profile domain-containing protein): is active in, IBA | located in, IC PMID:18033297; IEA
- unc-29: is active in, IBA | located in, EXP PMID:15990870; IEA
- daf-4: is active in, IBA | located in, EXP PMID:21408209; IDA PMID:9334330; IEA
- sid-2: located in, IDA PMID:22902558
- lite-1 (High-energy light unresponsive protein 1): located in, IDA PMID:27863243; IEA
- wrt-4: located in, NAS PMID:8689684; IEA
- marc-3: located in, EXP PMID:38278786; IEA
- spe-12: located in, IDA PMID:10224255
- mig-2: is active in, IBA | located in, IDA PMID:24553288
- tsp-21: is active in, IBA | located in, IDA PMID:25978409; IEA
